hirsutism
Homo sapiens, Harmonizome dataset GeneRIF Biological Term Annotations

Abnormally increased hair growth referring to a male pattern of body hair (androgenic hair). (Human Phenotype Ontology, HP_0001007)

Set type: biological term
Association: gene-biological term associations from literature-supported statements describing functions of genes
Measurement: association by literature curation

Genes (8):
CYP19A1 CYP21A2 KLK3 RBP4 RETN SOS1 SRD5A1 SRD5A2
